negative regulation by host of viral process
Homo sapiens, miEAA, miRPathDB GO Biological process mature

microRNAs (1):
- hsa-miR-9-5p
